Phenotype: abnormal pronephric duct morphology
Species: Xenopus laevis
Database: Xenbase phenotype annotations
Description: Any unspecified morphological anomaly of the pronephric duct, such as, for example, abnormal shape or colour.
Identifier: XPO:0101924
Synonyms: abnormal morphology of pronephric duct

Genes whose perturbation gives this phenotype (2):
- ssbp2.L (single-stranded DNA binding protein 2 L homeolog): morpholino injection PMID:37794075
- ssbp2.S (single-stranded DNA binding protein 2 S homeolog): morpholino injection PMID:37794075
